# developmental and epileptic encephalopathy 105 with hypopituitarism

Organism: Homo sapiens
Source: GenCC gene-disease validity submissions

Genes (1):
- HID1 (HID1 domain containing): limited (autosomal recessive, Ambry Genetics); strong (autosomal recessive, Labcorp Genetics (formerly Invitae)) PMID:28600779 PMID:33999436; strong (autosomal recessive, PanelApp Australia) PMID:33999436

Identifier: MONDO:0031028
